Disease: toxic pneumonitis
Species: Rattus norvegicus
Database: Alliance of Genome Resources disease annotations
Description: A pneumonia that is an acute inflammation of the lungs induced by inhalation of metal fumes or toxic gases and vapors. It is a sentinel health event (occupational) associated with exposure to ammonia (refrigeration, fertilizer, and oil refining industries), chlorine (alkali and bleach industries), nitrogen oxides (silo fillers, arc welders, and nitric acid industry), sulfur dioxide (paper, refrigeration, and oil refining industries), cadmium (processors and cadmium smelters), trimellitic anhydride (plastics and organic chemical synthesis), and vanadium pentoxide (boilermakers). The two types of pulmonary agents are central and peripheral. Central pulmonary agents, for example, ammonia, are water soluble irritants that injure the upper airways. Peripheral pulmonary agents, for example, phosgene, NOx, and PFIB, are slightly water soluble irritants that injure the alveolar-capillary membranes. Chlorine has both central and peripheral effects.
Identifier: DOID:551
Synonyms: acute chemical fume pulmonary edema; acute chemical pulmonary edema
Parent terms: is a pneumonia
Evidence codes: IEP expression pattern; IGI genetic interaction; IMP mutant phenotype

Associated genes (12):
- Tnf (tumor necrosis factor): implicated, IGI PMID:31295064
- Il6 (interleukin 6): implicated, IGI PMID:31295064
- Cxcl1 (C-X-C motif chemokine ligand 1): implicated, IGI PMID:31295064
- Ccl2 (C-C motif chemokine ligand 2): implicated, IGI PMID:31295064
- Selp (selectin P): implicated, IGI PMID:31295064
- Ccl5 (C-C motif chemokine ligand 5): implicated, IGI PMID:31295064
- Cxcl3 (C-X-C motif chemokine ligand 3): marker, IEP PMID:17496165 | implicated, IGI PMID:31295064
- Vcam1 (vascular cell adhesion molecule 1): implicated, IGI PMID:31295064
- Cx3cl1 (C-X3-C motif chemokine ligand 1): implicated, IGI PMID:31295064
- Cxcl2 (C-X-C motif chemokine ligand 2): implicated, IGI PMID:31295064 | marker, IEP PMID:17496165
- Cxcr2 (C-X-C motif chemokine receptor 2): implicated, IMP PMID:17496165
- Il10 (interleukin 10): implicated, IGI PMID:31295064
